# Bone Fractures

Organism: Mus musculus
Source: Rat Genome Database disease ontology annotations
Evidence codes: IDA direct assay; ISO sequence orthology

Breaks in bones.

Genes annotated directly (57):
- Alox5 (arachidonate 5-lipoxygenase): ISO PMID:19884440
- Alpl (alkaline phosphatase, liver/bone/kidney): ISO from ClinVar PMID:15135428
- Ascc1 (activating signal cointegrator 1 complex subunit 1): ISO from ClinVar PMID:25741868
- Bglap (bone gamma carboxyglutamate protein): ISO PMID:21784896
- Bmp2 (bone morphogenetic protein 2): ISO from CTD PMID:27394662
- Bmp7 (bone morphogenetic protein 7): ISO from CTD PMID:27394662
- Cilp (cartilage intermediate layer protein, nucleotide pyrophosphohydrolase): ISO from ClinVar PMID:25741868
- Clcn7 (chloride channel, voltage-sensitive 7): ISO from ClinVar PMID:11741829
- Col1a1 (collagen, type I, alpha 1): ISO from ClinVar PMID:12362985; ISO PMID:8432871
- Col1a2 (collagen, type I, alpha 2): ISO from ClinVar PMID:17078022
- Col2a1 (collagen, type II, alpha 1): ISO from ClinVar PMID:20179744
- Ctnnb1 (catenin beta 1): ISO from ClinVar PMID:25741868
- Ctsk (cathepsin K): ISO from ClinVar PMID:10074491
- Dennd2b (DENN domain containing 2B): ISO from ClinVar PMID:25741868
- Dkk1 (dickkopf WNT signaling pathway inhibitor 1): ISO from CTD PMID:22504420
- Esr1 (estrogen receptor 1 (alpha)): ISO PMID:15523071
- Fgf2 (fibroblast growth factor 2): ISO PMID:8033826
- Fgf23 (fibroblast growth factor 23): ISO from ClinVar PMID:25741868
- Foxg1 (forkhead box G1): ISO from ClinVar PMID:19564653
- Galns (galactosamine (N-acetyl)-6-sulfatase): ISO from ClinVar PMID:15235041
- Gdf2 (growth differentiation factor 2): ISO from CTD PMID:27394662
- Gpt (glutamic pyruvic transaminase, soluble): ISO PMID:6140133
- Ikbkg (inhibitor of kappaB kinase gamma): ISO from ClinVar PMID:25741868
- Iqsec2 (IQ motif and Sec7 domain 2): ISO from ClinVar PMID:28492532
- Irx5 (Iroquois homeobox 5): ISO from CTD PMID:22581230
- Kif5b (kinesin family member 5B): ISO from ClinVar
- Kmt2b (lysine (K)-specific methyltransferase 2B): ISO from ClinVar
- Lrp5 (low density lipoprotein receptor-related protein 5): ISO from CTD PMID:22504420; ISO from ClinVar PMID:25741868
- Mc4r (melanocortin 4 receptor): ISO from ClinVar PMID:10199800
- Mepe (matrix extracellular phosphoglycoprotein with ASARM motif (bone)): ISO from CTD PMID:22504420
- Mims1 (mitochondrial inner membrane scaffold 1): ISO from CTD PMID:22504420
- Mmp2 (matrix metallopeptidase 2): ISO from ClinVar PMID:25741868
- Nf1 (neurofibromin 1): ISO from ClinVar PMID:11292340
- Ntrk1 (neurotrophic tyrosine kinase, receptor, type 1): ISO from ClinVar PMID:12949319
- Pecam1 (platelet/endothelial cell adhesion molecule 1): IDA PMID:21788831
- Pkd1 (polycystin 1, transient receptor potential channel interacting): ISO from ClinVar PMID:25741868
- Pls3 (plastin 3 (T-isoform)): ISO from ClinVar PMID:16199547
- Por (cytochrome p450 oxidoreductase): ISO from ClinVar PMID:25741868
- Ptger2 (prostaglandin E receptor 2 (subtype EP2)): treatment, ISO PMID:12748385
- Ptgs2 (prostaglandin-endoperoxide synthase 2): ISO PMID:18795192
- Pth (parathyroid hormone): ISO from CTD PMID:16094769; ISO PMID:23043229
- Rabgap1 (RAB GTPase activating protein 1): ISO from ClinVar PMID:25741868
- Runx1 (runt related transcription factor 1): ISO PMID:21252473
- Runx2 (runt related transcription factor 2): ISO PMID:21252473 | treatment, ISO PMID:26345541
- Sall1 (spalt like transcription factor 1): ISO from ClinVar PMID:28492532
- Serpinf1 (serine (or cysteine) peptidase inhibitor, clade F, member 1): ISO from ClinVar PMID:25741868
- Sh3bp2 (SH3-domain binding protein 2): ISO from ClinVar PMID:28492532
- Slc25a13 (solute carrier family 25 (mitochondrial carrier, adenine nucleotide translocator), member 13): ISO from CTD PMID:22504420
- Smad6 (SMAD family member 6): ISO PMID:11920662
- Sox9 (SRY (sex determining region Y)-box 9): ISO PMID:21252473
- Sptbn1 (spectrin beta, non-erythrocytic 1): ISO from CTD PMID:22504420
- Tapt1 (transmembrane anterior posterior transformation 1): ISO from ClinVar PMID:25741868
- Tcirg1 (T cell, immune regulator 1, ATPase, H+ transporting, lysosomal V0 protein A3): ISO from ClinVar PMID:25741868
- Tgfbr2 (transforming growth factor, beta receptor II): ISO from CTD PMID:20358619
- Tnfrsf1b (tumor necrosis factor receptor superfamily, member 1b): ISO from CTD PMID:15071724
- Tnxb (tenascin XB): ISO from ClinVar PMID:25741868
- Trpm4 (transient receptor potential cation channel, subfamily M, member 4): ISO from ClinVar PMID:21887725

Shown not to apply (1):
- Esr1 : no association, ISO PMID:15523071

Further genes annotated to more specific terms (59):
Acp5, Acvr2a, Adipoq, Agxt, Ar, B3galt6, Bmp3, Bmp4, Bmp6, Bmpr2, Casp1, Cer1, Cited2, Csf2, Cxcl1, Cxcl12, Cxcr4, Cysltr1, Eng, Esr2, Exoc6b, Fgfr1, Fn1, Fxr1, Gdf5,
Gh, Igf1, Igfbp3, Ihh, Il10, Il18, Il1a, Il2, Il6, Inpp5e, Itgb3, Kif22, Klhl40, Lef1, Lep, Lepr, Met, Mir222, Msx1, Msx2, Ngf, Pdgfb, Pgf, Postn, S100b,
Timp3, Tmem18, Tnfrsf11a, Tnfrsf11b, Tnfrsf13b, Tnfsf11, Trip4, Ugp2, Vdr

Identifier: DOID:9002589
Synonyms: Bone Fracture; Broken Bone; Broken Bones
Parent terms: is a Wounds and Injuries
Child terms with annotated genes: congenital myopathy 9A (1); spondyloepimetaphyseal dysplasia with joint laxity (3); Closed Fractures (2); Tibial Fractures (15); Skull Fractures (5); Spinal Fractures (9); Stress Fractures (2); Spinal Muscular Atrophy with Congenital Bone Fractures (2); Spontaneous Fractures (5); Osteoporotic Fractures (6); Multiple Fractures (1); Ununited Fractures (4); Rib Fractures (1); Femoral Fractures (30)
